Organism: Homo sapiens
Source: DGIdb

Targets (4):
- HDAC6 (histone deacetylase 6): TTD
- HDAC2 (histone deacetylase 2): TTD
- HDAC1 (histone deacetylase 1): TTD
- HDAC3 (histone deacetylase 3): TTD

Compound: PMID29671355-Compound-11
